# ERK1 and ERK2 cascade

Organism: Bos taurus
Source: Gene Ontology annotations
Aspect: biological process
Evidence codes: IEA electronic annotation; ISS sequence or structural similarity

A MAPK cascade containing at least the ERK1 or ERK2 MAP kinases. It starts with the activation of a MAP3K, and the consecutive activation of a MPK2K and of ERK1 or ERK2. The cascade can also contain an additional tier: the upstream MAP4K. The kinases in each tier phosphorylate and activate the kinase in the downstream tier. The ERK1/ERK2 cascade is activated by mitogens, growth factors, G protein-coupled receptors, and results in cellular responses such as cell proliferation, cell differentiation and development.

Genes annotated directly (1):
- CTSH (cathepsin H): involved in, ISS

Genes annotated directly: involved in, IEA (7):
HTR2B, FGF10, FGF23, EDN1, ZFP36L2, WNK4, MYC

Identifier: GO:0070371
Synonyms: ERK1 and ERK2 signaling pathway; ERK1 and ERK2 signalling pathway; ERK1/2 cascade; extracellular signal-regulated kinase 1/2 (ERK1/2) cascade; extracellular signal-regulated kinase 1/2 cascade
Parent terms: is a MAPK cascade
